Organism: Homo sapiens
Source: Gene Ontology annotations
Aspect: molecular function
Evidence codes: IEA electronic annotation; ISS sequence or structural similarity; TAS traceable author statement

Genes annotated directly (4):
- SPRED2 (sprouty related EVH1 domain containing 2): enables, ISS; IEA
- SPRED1 (sprouty related EVH1 domain containing 1): enables, ISS; IEA
- KITLG (KIT ligand): enables, TAS PMID:2208279; IEA
- SH2B3 (SH2B adaptor protein 3): enables, ISS; IEA

GO term: stem cell factor receptor binding
Binding to a stem cell factor receptor (SCFR), a type III transmembrane kinase receptor.
Identifier: GO:0005173
Synonyms: SCFR binding
Parent terms: is a cytokine receptor binding
